TSSK6 (testis specific serine kinase 6)
Homo sapiens, KEA3, STRING.bind library

Content: physical partners from STRING

Interacting proteins (18):
- CAB39 (calcium binding protein 39)
- CAB39L (calcium binding protein 39 like)
- CAMKK1 (calcium/calmodulin dependent protein kinase kinase 1)
- CAMKK2 (calcium/calmodulin dependent protein kinase kinase 2)
- OXSR1 (oxidative stress responsive kinase 1)
- PRKAB1 (protein kinase AMP-activated non-catalytic subunit beta 1)
- PRKAB2 (protein kinase AMP-activated non-catalytic subunit beta 2)
- PRKAG1 (protein kinase AMP-activated non-catalytic subunit gamma 1)
- PRKAG2 (protein kinase AMP-activated non-catalytic subunit gamma 2)
- PRKAG3 (protein kinase AMP-activated non-catalytic subunit gamma 3)
- SLC2A10 (solute carrier family 2 member 10)
- SLC2A12 (solute carrier family 2 member 12)
- SLC2A13 (solute carrier family 2 member 13)
- SLC2A6 (solute carrier family 2 member 6)
- SLC2A8 (solute carrier family 2 member 8)
- STK39 (serine/threonine kinase 39)
- STRADA (STE20 related adaptor alpha)
- STRADB (STE20 related adaptor beta)
